coloboma
Rattus norvegicus, Alliance of Genome Resources disease annotations

An eye disease characterized by missing pieces of tissue in structures that form the eye, such as the iris, retina, choroid or optic disc.

Identifier: DOID:12270
Synonyms: agenesis of macula; COI; coloboma of eye; coloboma of iris, choroid, and retina; colobomas; congenital ocular coloboma
Parent terms: is a Eye Abnormalities
Child terms with annotated genes: Kahrizi syndrome (1); Baraitser-Winter syndrome (9); corpus callosum agenesis-intellectual disability-coloboma-micrognathia syndrome (1); renal coloboma syndrome (1); uveal coloboma-cleft lip and palate-intellectual disability (1); COACH syndrome (3); Temtamy syndrome (1); syndromic microphthalmia 14 (1); CHIME syndrome (1); coloboma of optic nerve (1)
Evidence codes: IEA electronic annotation

Associated genes (15):
- Dzip1 (DAZ interacting zinc finger protein 1): implicated via orthology, IEA based on dzip1 (Dre)
- Dzip1-ps1 (DAZ interacting protein 1, pseudogene 1): implicated via orthology, IEA based on dzip1 (Dre)
- Frem1 (Fras1 related extracellular matrix 1): implicated via orthology, IEA based on FREM1 (Hsa)
- Fzd5 (frizzled class receptor 5): implicated via orthology, IEA based on fzd5 (Dre)
- Lamb1 (laminin subunit beta 1): implicated via orthology, IEA based on lamb1a (Dre)
- Mab21l2 (mab-21 like 2): implicated via orthology, IEA based on MAB21L2 (Hsa), mab21l2 (Dre)
- Nf2 (NF2, moesin-ezrin-radixin like (MERLIN) tumor suppressor): implicated via orthology, IEA based on Nf2 (Mmu)
- Nhej1 (nonhomologous end-joining factor 1): implicated via orthology, IEA based on NHEJ1 (Hsa)
- Pax2 (paired box 2): implicated via orthology, IEA based on pax2a (Dre)
- Ptch1 (patched 1): implicated via orthology, IEA based on ptch2 (Dre)
- Ptch2 (patched 2): implicated via orthology, IEA based on ptch2 (Dre)
- Sall2 (spalt-like transcription factor 2): implicated via orthology, IEA based on SALL2 (Hsa)
- Stra6 (signaling receptor and transporter of retinol STRA6): implicated via orthology, IEA based on STRA6 (Hsa)
- Tmem67 (transmembrane protein 67): implicated via orthology, IEA based on TMEM67 (Hsa)
- Yap1 (Yes1 associated transcriptional regulator): implicated via orthology, IEA based on yap1 (Dre)

Further genes annotated to more specific terms (16):
- Acta2 (actin alpha 2, smooth muscle)
- Igbp1 (immunoglobulin binding protein 1)
- Cc2d2a (coiled-coil and C2 domain containing 2A)
- Srd5a3 (steroid 5 alpha-reductase 3)
- Actbl2 (actin, beta-like 2)
- Actg1-ps4 (actin, gamma 1, pseudogene 4)
- Rpgrip1l (Rpgrip1-like)
- Actc1 (actin, alpha, cardiac muscle 1)
- Actg1 (actin, gamma 1)
- Acta1 (actin, alpha 1, skeletal muscle)
- Actb (actin, beta)
- Actg2 (actin gamma 2, smooth muscle)
- Grcc10 (gene rich cluster, C10 gene)
- Actg1l1 (actin, gamma 1 like 1)
- Pigl (phosphatidylinositol glycan anchor biosynthesis, class L)
- Pax6 (paired box 6)
